GO term: regulation of skeletal muscle cell differentiation
Species: Danio rerio
Database: Gene Ontology annotations
Description: Any process that modulates the frequency, rate or extent of skeletal muscle cell differentiation.
Identifier: GO:2001014
Parent terms: is a regulation of cell differentiation
Regulates: regulates skeletal muscle cell differentiation
Child terms with annotated genes: regulation of skeletal muscle fiber differentiation (1); positive regulation of skeletal muscle cell differentiation (1)
Aspect: biological process
Evidence codes: IMP mutant phenotype; ISS sequence or structural similarity

Genes annotated directly (2):
- atoh8 (atonal bHLH transcription factor 8): acts upstream of or within, IMP PMID:20532172
- uqcc2 (ubiquinol-cytochrome c reductase complex assembly factor 2): involved in, ISS

Further genes annotated to more specific terms (1):
rbm24a
